osteoblast proliferation
Mus musculus, miEAA, miRPathDB GO Biological process mature

microRNAs (6):
- mmu-miR-125b-2-3p
- mmu-miR-201-5p
- mmu-miR-148b-3p
- mmu-miR-148a-3p
- mmu-miR-152-3p
- mmu-miR-1960
